Relations of Homo sapiens MPPED2 in curated interaction databases, through Pathway Commons

MPPED2 interacts with BEX4 (IntAct/BioGRID) [PMID 32296183]; CAGE1 (IntAct/BioGRID) [PMID 25416956, 32296183]; COL9A2 (BioGRID) [PMID 35831314]; DISC1 (IntAct) [PMID 31413325]; FAM72A (IntAct/BioGRID) [PMID 25416956]; HOOK2 (IntAct/BioGRID) [PMID 32296183]; IKZF1 (IntAct/BioGRID) [PMID 21516116]; KCTD3 (BioGRID) [PMID 35831314]; MBD3L1 (IntAct/BioGRID) [PMID 32296183]; MPPED1 (BioGRID) [PMID 26186194]; NCKAP1 (BioGRID) [PMID 33961781]; NOTCH3 (BioGRID) [PMID 25356737]; NR2F1 (BIND/BioGRID) [PMID 15604093, 33961781]; NR2F6 (BIND/IntAct/BioGRID) [PMID 15604093, 26186194, 28514442, 33961781]; NUP93 (IntAct/BioGRID) [PMID 32296183]; POMP (IntAct/BioGRID) [PMID 32296183]; RIBC1 (IntAct/BioGRID) [PMID 32296183]; RUNX1 (IntAct) [PMID 35914814]; RXRG (IntAct/BioGRID) [PMID 25416956, 32296183]; SULT1A3 (IntAct/BioGRID) [PMID 28514442, 33961781]; SULT1A4 (IntAct/BioGRID) [PMID 28514442, 33961781]; TRIP13 (IntAct/BioGRID) [PMID 19060904, 21516116, 25416956, 32296183]; VAC14 (IntAct/BioGRID) [PMID 25416956, 32296183].